Organism: Aspergillus nidulans FGSC A4
Source: Gene Ontology annotations
Aspect: cellular component
Evidence codes: IEA electronic annotation

Genes annotated directly (3):
- ANIA_00167 (translation initiation factor eIF2B subunit alpha): part of, IEA
- ANIA_06864 (translation initiation factor eIF2B subunit delta): part of, IEA
- ANIA_10459 (translation initiation factor eIF2B catalytic subunit epsilon): part of, IEA

Further genes annotated to more specific terms (7):
- ANIA_01344 (translation initiation factor eIF2B subunit beta)
- ANIA_05739 (uncharacterized protein)
- ANIA_01283 (RIC1 family protein)
- ANIA_01762 (LAMTOR1/MEH1 family protein)
- ANIA_00978 (translation initiation factor eIF2B subunit gamma)
- mon1
- ANIA_06289 (putative intracellular protein transport protein (Sat1))

GO term: guanyl-nucleotide exchange factor complex
A protein complex that stimulates the exchange of guanyl nucleotides associated with a GTPase.
Identifier: GO:0032045
Parent terms: is a intracellular protein-containing complex
Child terms with annotated genes: eukaryotic translation initiation factor 2B complex (5); Ric1-Rgp1 guanyl-nucleotide exchange factor complex (2); Mon1-Ccz1 complex (2); Ragulator complex (1)
